ep4
Homo sapiens, Harmonizome dataset GeneRIF Biological Term Annotations

Set type: biological term
Association: gene-biological term associations from literature-supported statements describing functions of genes
Measurement: association by literature curation

Genes (40):
ABCC4 AKT1 ARRB1 BMP2 BMP2K BRCA1 CEBPB CLDN4 CTNNB1 CXCL8 CYP19A1 EDN1 EGFR EGR1 EP300 ID1 IL1B KNG1 MAPK1 MAPK14 MAPK3 MMP3 MUC5AC NFKB1 PPARG
PRKACA PTGDR PTGER1 PTGER2 PTGER3 PTGER4 PTGER4P3 PTGS2 RAP1GAP RGS4 S100A8 SP1 SRC TBXA2R VEGFA
